microRNA set: RABEP1
Species: Homo sapiens
Database: miEAA, NPInter mature

microRNAs (91):
hsa-miR-106b-3p hsa-miR-3156-5p hsa-miR-329-3p hsa-miR-892b hsa-miR-412-3p hsa-miR-548l hsa-miR-432-3p hsa-miR-519d-3p hsa-miR-224-3p hsa-miR-1228-3p hsa-miR-646 hsa-miR-2115-3p hsa-miR-1910-5p hsa-miR-374a-3p hsa-miR-4323 hsa-miR-3154 hsa-miR-10b-3p hsa-miR-4322 hsa-miR-373-3p hsa-miR-214-3p hsa-miR-593-3p hsa-miR-520e-3p hsa-miR-582-3p hsa-miR-3130-3p hsa-miR-326
hsa-miR-548m hsa-miR-20b-3p hsa-miR-7-1-3p hsa-miR-1197 hsa-miR-522-3p hsa-miR-26a-2-3p hsa-miR-2278 hsa-miR-32-3p hsa-miR-587 hsa-miR-619-3p hsa-miR-302d-3p hsa-miR-520a-3p hsa-miR-520d-3p hsa-miR-802 hsa-miR-106a-3p hsa-miR-561-3p hsa-miR-526b-3p hsa-miR-192-3p hsa-miR-330-3p hsa-miR-548t-5p hsa-miR-25-3p hsa-miR-186-3p hsa-miR-1244 hsa-miR-4255 hsa-miR-137-3p
hsa-miR-520f-3p hsa-miR-524-3p hsa-miR-20a-3p hsa-miR-7-2-3p hsa-miR-93-3p hsa-miR-17-3p hsa-miR-219a-2-3p hsa-miR-1224-3p hsa-miR-148b-3p hsa-miR-199a-3p hsa-miR-514a-3p hsa-miR-744-3p hsa-miR-362-3p hsa-miR-578 hsa-miR-26b-3p hsa-miR-488-3p hsa-miR-302a-3p hsa-miR-761 hsa-miR-300 hsa-miR-3116 hsa-miR-4286 hsa-miR-1914-3p hsa-miR-520b-3p hsa-miR-3129-5p hsa-miR-4265
hsa-miR-218-1-3p hsa-miR-1208 hsa-miR-4254 hsa-miR-302c-3p hsa-miR-493-3p hsa-miR-302b-3p hsa-miR-155-3p hsa-miR-221-3p hsa-miR-374b-3p hsa-miR-520c-3p hsa-miR-4296 hsa-miR-922 hsa-miR-302e hsa-miR-216b-5p hsa-miR-372-3p hsa-miR-199b-3p
